# neurotransmitter uptake

Organism: Mus musculus
Source: Gene Ontology annotations
Aspect: biological process
Evidence codes: IDA direct assay; IEA electronic annotation; IGI genetic interaction; IMP mutant phenotype; ISO sequence orthology; NAS non-traceable author statement

The directed movement of neurotransmitters into neurons or glial cells. This process leads to inactivation and recycling of neurotransmitters.

Genes annotated directly (13):
- Atp1a2 (ATPase, Na+/K+ transporting, alpha 2 polypeptide): acts upstream of or within, IMP PMID:12805306 | involved in, IMP (occurs in amygdala; occurs in embryo; has input gamma-aminobutyric acid; occurs in synapse; occurs in piriform cortex) PMID:12805306
- Slc17a6 (solute carrier family 17 (sodium-dependent inorganic phosphate cotransporter), member 6): acts upstream of or within, IDA PMID:11432869
- Slc17a7 (solute carrier family 17 (sodium-dependent inorganic phosphate cotransporter), member 7): acts upstream of or within, IMP (occurs in glutamatergic neuron; occurs in hippocampus) PMID:15103023
- Slc1a6 (solute carrier family 1 (high affinity aspartate/glutamate transporter), member 6): involved in, IEA; ISO
- Slc1a7 (solute carrier family 1 (glutamate transporter), member 7): involved in, ISO
- Slc22a3 (solute carrier family 22 (organic cation transporter), member 3): involved in, IMP (occurs in olfactory bulb; has input dopamine; occurs in cortex; occurs in brain; has input dopamine) PMID:18513366; IEA; ISO
- Slc29a1 (solute carrier family 29 (nucleoside transporters), member 1): involved in, IMP (has input adenosine; occurs in striatum) PMID:28069792
- Slc29a2 (solute carrier family 29 (nucleoside transporters), member 2): involved in, IGI with Slc29a1 (has input adenosine; occurs in striatum) PMID:28069792
- Slc29a4 (solute carrier family 29 (nucleoside transporters), member 4): involved in, IEA; ISO
- Slc6a11 (solute carrier family 6 (neurotransmitter transporter, GABA), member 11): involved in, IDA PMID:8420981; IMP PMID:8420981; NAS PMID:8420981
- Slc6a3 (solute carrier family 6 (neurotransmitter transporter, dopamine), member 3): involved in, IDA (occurs in striatum) PMID:8628395; IMP (occurs in striatum) PMID:8628395
- Slc6a5 (solute carrier family 6 (neurotransmitter transporter, glycine), member 5): involved in, IDA (occurs in glycinergic synapse; occurs in medulla oblongata) PMID:14622583; IDA (occurs in glycinergic synapse; occurs in spinal cord) PMID:14622583; IMP (occurs in glycinergic synapse; occurs in medulla oblongata) PMID:14622583; IMP (occurs in glycinergic synapse; occurs in spinal cord) PMID:14622583
- Slc6a9 (solute carrier family 6 (neurotransmitter transporter, glycine), member 9): involved in, IDA PMID:1618338; IMP PMID:1618338

Further genes annotated to more specific terms (14):
- Cln8 (CLN8 transmembrane ER and ERGIC protein)
- Kcnj10 (potassium inwardly-rectifying channel, subfamily J, member 10)
- Park7 (Parkinson disease (autosomal recessive, early onset) 7)
- Prkn (parkin RBR E3 ubiquitin protein ligase)
- Slc18a1 (solute carrier family 18 (vesicular monoamine), member 1)
- Slc18a2 (solute carrier family 18 (vesicular monoamine), member 2)
- Slc18a3 (solute carrier family 18 (vesicular monoamine), member 3)
- Slc18b1 (solute carrier family 18, subfamily B, member 1)
- Slc1a2 (solute carrier family 1 (glial high affinity glutamate transporter), member 2)
- Slc22a1 (solute carrier family 22 (organic cation transporter), member 1)
- Slc22a2 (solute carrier family 22 (organic cation transporter), member 2)
- Slc6a1 (solute carrier family 6 (neurotransmitter transporter, GABA), member 1)
- Slc6a2 (solute carrier family 6 (neurotransmitter transporter, noradrenalin), member 2)
- Slc6a4 (solute carrier family 6 (neurotransmitter transporter, serotonin), member 4)

Identifier: GO:0001504
Synonyms: neurotransmitter import
Parent terms: is a neurotransmitter transport; is a import into cell
Child terms with annotated genes: histamine uptake (4); neurotransmitter reuptake (18)
